Organism: Mus musculus
Source: miEAA, miRTarBase mature

microRNAs (11):
- mmu-miR-3064-5p
- mmu-miR-3085-3p
- mmu-miR-466d-5p
- mmu-miR-466h-5p
- mmu-miR-466i-5p
- mmu-miR-466j
- mmu-miR-466k
- mmu-miR-466l-5p
- mmu-miR-466m-5p
- mmu-miR-466n-5p
- mmu-miR-669m-5p

microRNA set: Csf2ra
